Pseudopodia
Homo sapiens, miEAA, miRWalk Organs mature

microRNAs (2):
- hsa-miR-10b-5p
- hsa-miR-124-3p
